microRNA set: follicle-stimulating hormone receptor activity (GO:0004963)
Species: Homo sapiens
Database: miEAA, GO Annotations indirect mature

microRNAs (1):
hsa-miR-218-5p
